GO term: molecular sequestering activity
Species: Caenorhabditis elegans
Database: Gene Ontology annotations
Description: Binding to a specific molecule to prevent it from interacting with other partners or to inhibit its localization to the area of the cell or complex where it is active.
Identifier: GO:0140313
Parent terms: is a molecular_function
Child terms with annotated genes: protein sequestering activity (7); metal ion sequestering activity (1)
Aspect: molecular function
Evidence codes: EXP inferred from experiment; IBA biological aspect of ancestor

Genes annotated directly (2):
- smg-9 (Nonsense-mediated mRNA decay factor SMG9): enables, EXP PMID:28389433
- sym-4 (WD repeat-containing protein 44): enables, IBA

Further genes annotated to more specific terms (8):
- ced-9 (Apoptosis regulator ced-9)
- csq-1 (Calsequestrin)
- ddl-1 (WASH complex subunit homolog 3)
- ddl-2 (WASH complex subunit homolog 1)
- frm-7 (FERM domain-containing protein)
- ftt-2 (14-3-3 domain-containing protein;14-3-3-like protein 2)
- impt-1 (Protein IMPACT homolog)
- pxl-1 (Paxillin homolog 1)
